Organism: Mus musculus (genes given as human orthologs)
Source: Harmonizome dataset MPO Gene-Phenotype Associations
Set type: phenotype
Association: gene-phenotype associations from phenotyping studies of knockout mice
Measurement: association by various assays depending on phenotype

Genes (80):
BCL11B BCL2 BCL2L11 BIRC6 BMF BRAF CASP9 CCDC86 CD247 CD27 CD274 CD28 CD38 CD3E CD3G CD44 CDK6 CHI3L1 COPS6 CORO1A CYP11A1 DCK DEF6 DHX58 DNMT3B
DTX1 ETS1 FAIM FCMR FOXP3 GZMB HAVCR2 IL15RA ING1 KIFAP3 KLF13 LCN2 LECT2 LIG4 MAP2K3 MAP2K6 MAPK8 MAPK9 MDM2 MDM4 MERTK NDRG1 NFKBIA NHEJ1 NOTCH1
NR3C1 PARL PERP PKNOX1 PNP PRF1 PRKCQ PRKDC PTPRC RCAN1 RHOH RNASEL RNF8 RORC RPL22 RUNX1 ST14 STAT3 STK4 STUB1 TIPE2 TMEM109 TNFRSF18 TNFRSF25 TP53
TP73 TPP2 TRAF2 TWSG1 USP4

Set: abnormal t cell apoptosis
change in the timing or the number of T cells undergoing programmed cell death (Mammalian Phenotype Ontology, MP_0006412)
Link: http://www.informatics.jax.org/searches/Phat.cgi?id=MP:0006412
